Pathway: Fructose and Mannose Degradation
Species: Homo sapiens
Database: SMPDB, Enrichment Map gene sets
Identifier: SMP0063614

Genes (6):
- ALDOB (aldolase, fructose-bisphosphate B)
- ALDOC (aldolase, fructose-bisphosphate C)
- FBP2 (fructose-bisphosphatase 2)
- HK1 (hexokinase 1)
- PFKM (phosphofructokinase, muscle)
- TPI1 (triosephosphate isomerase 1)
